macula
Danio rerio, ZFIN single-gene phenotypes, by affected structure or process

Portion of tissue that is a patch of thickened, pseudostratified epithelium in the inner ear, consisting of regular arrays of sensory hair cells interspersed with supporting cells. Each patch has its own characteristic shape and polarity pattern. (See Anatomical Atlas entry for sensory patches of the ear by T. Whitfield.)

Identifier: ZFA:0000386
Synonyms: maculae; sensory macula; sensory patch
Parent terms: is a anatomical entity; is a portion of tissue; part of inner ear
Child terms with annotated genes: macula utricle (16); macula lagena (1); anterior macula (41); posterior macula (29); macula saccule (11)
Aspect: zebrafish anatomy

Genes whose perturbation gives this phenotype (21):
- cdh11 (cadherin 11, type 2, OB-cadherin (osteoblast)): (morphology) WT + MO2-cdh11 ZDB-PUB-090716-3
- crb3a (crumbs cell polarity complex component 3a): (ciliary base absent) crb3a<sh346/sh346> ZDB-PUB-170909-6; (ciliary base decreased amount) crb3a<sh346/sh346> ZDB-PUB-170909-6; (ciliary base decreased amount) crb3a<sh410/sh410> ZDB-PUB-170909-6; 1 more
- dla (deltaA): (has extra parts of type hair cell) dla<dx2/dx2> ZDB-PUB-000201-15
- eya1 (EYA transcriptional coactivator and phosphatase 1): (shape) eya1<tm90b/tm90b> ZDB-PUB-041202-4
- fgf3 (fibroblast growth factor 3): (fused with macula) fgf3<t21142/t21142> ZDB-PUB-141205-2; (adjacent to macula) fgf3<t21142/t21142> ZDB-PUB-141205-2
- hdac6 (histone deacetylase 6): (kinocilium decreased distribution) hdac6<sh400/sh400> ZDB-PUB-210717-5; (kinocilium decreased amount) hdac6<sh400/sh400> ZDB-PUB-210717-5
- ift70 (intraflagellar transport 70): (cilium absent) ift70<m477/m477> ZDB-PUB-120323-3
- ift74 (intraflagellar transport 74): (cilium decreased length) ift74<ouc2031/ouc2031> ZDB-PUB-210911-10; (cilium decreased distribution) ift74<ouc2031/ouc2031> ZDB-PUB-210911-10
- kcng4b (potassium voltage-gated channel modifier subfamily G member 4b): (kinocilium decreased amount) kcng4b<waw305/waw305> (AB) ZDB-PUB-240317-11
- kif3b (kinesin family member 3B): (cilium absent) kif3b<jj203/jj203> ZDB-PUB-170901-13
- mir194a (microRNA 194a): (position) AB + MO1-mir194a ZDB-PUB-180324-11
- mko: (stereocilium bundle decreased amount) mko<jj108/jj108> (AB) ZDB-PUB-070629-12
- ncoa3 (nuclear receptor coactivator 3): (hair cell spatial pattern) ncoa3<bsl456/bsl456>; hu5910Tg; um14Tg ZDB-PUB-201217-13
- ntn1a (netrin 1a): (stereocilium bundle decreased amount) AB + MO5-ntn1a ZDB-PUB-241209-1
- pax2a (paired box 2a): (has extra parts of type hair cell) pax2a<tb21/tb21> ZDB-PUB-000201-15
- rer1 (retention in endoplasmic reticulum sorting receptor 1): (cilium decreased length) AB + MO2-rer1 ZDB-PUB-130403-6
- slc12a2 (solute carrier family 12 member 2): (crowded) slc12a2<tg414b/tg414b> ZDB-PUB-970210-20; (crowded) slc12a2<to27d/to27d> ZDB-PUB-970210-20
- smo (smoothened, frizzled class receptor): (fused with macula) smo<jj392/jj392> (AB) ZDB-PUB-070629-12
- sox10 (SRY-box transcription factor 10): (hair cell mislocalised) sox10<t3/t3> ZDB-PUB-090112-20
- tbx1 (T-box transcription factor 1): (hypoplastic) AB + MO2-tbx1 ZDB-PUB-100614-24; (decreased amount) tbx1<tm208/tm208> ZDB-PUB-970210-20; (decreased amount) tbx1<tu285/tu285> ZDB-PUB-970210-20
- ush2a (Usher syndrome 2A (autosomal recessive, mild)): (stereocilium bundle absent) ush2a<zf3378/zf3378> (AB) ZDB-PUB-200131-7

Further genes annotated to more specific terms (55):
- ak2 (adenylate kinase 2)
- ant
- ap1b1 (adaptor related protein complex 1 subunit beta 1)
- atp2b1a (ATPase plasma membrane Ca2+ transporting 1a)
- bbs2 (Bardet-Biedl syndrome 2)
- camk2g1 (calcium/calmodulin dependent protein kinase II gamma 1)
- cdc14aa (cell division cycle 14Aa)
- cdc14b (cell division cycle 14B)
- cdh2 (cadherin 2, type 1, N-cadherin (neuronal))
- cdh23 (cadherin related 23)
- cep290 (centrosomal protein 290)
- chm (CHM Rab escort protein)
- clrn1 (clarin 1)
- clrn2 (clarin 2)
- cog4 (component of oligomeric golgi complex 4)
- cops5 (COP9 signalosome subunit 5)
- dctn2 (dynactin subunit 2)
- dhx38 (DEAH-box helicase 38)
- disp1 (dispatched RND transporter family member 1)
- emx2 (empty spiracles homeobox 2)
- ext2 (exostosin glycosyltransferase 2)
- eya4 (EYA transcriptional coactivator and phosphatase 4)
- fbxo5 (F-box protein 5)
- fgf8a (fibroblast growth factor 8a)
- get1 (guided entry of tail-anchored proteins factor 1)
- gfi1ab (growth factor independent 1A transcription repressor b)
- grxcr1a (glutaredoxin and cysteine rich domain containing 1 a)
- hmx3a (H6 family homeobox 3a)
- ift54 (intraflagellar transport 54)
- ift88 (intraflagellar transport 88 homolog)
- kif3a (kinesin family member 3A)
- mcp1
- mib1 (MIB E3 ubiquitin protein ligase 1)
- mif (macrophage migration inhibitory factor)
- mir15a-1 (microRNA 15a-1)
- mir18a (microRNA 18a)
- myo7aa (myosin VIIAa)
- neurod1 (neuronal differentiation 1)
- neurog1 (neurogenin 1)
- otx1 (orthodenticle homeobox 1)
- pax5 (paired box 5)
- pgk1 (phosphoglycerate kinase 1)
- rbm24a (RNA binding motif protein 24a)
- shox2 (shox homeobox 2)
- sox2 (SRY-box transcription factor 2)
- sparc (secreted protein, acidic, cysteine-rich (osteonectin))
- stat3 (signal transducer and activator of transcription 3 (acute-phase response factor))
- tecta (tectorin alpha)
- tmie (transmembrane inner ear)
- trmu (tRNA 5-methylaminomethyl-2-thiouridylate methyltransferase)
- unm_ty85e
- ush1c (Usher syndrome 1C)
- ush1ga (Usher syndrome 1Ga (autosomal recessive))
- vdrb (vitamin D receptor b)
- wars1 (tryptophanyl-tRNA synthetase 1)
